Organism: Danio rerio
Source: Alliance of Genome Resources disease annotations
Evidence codes: IEA electronic annotation

Associated genes (11):
- atp1a1a.1 (ATPase Na+/K+ transporting subunit alpha 1a, tandem duplicate 1): implicated via orthology, IEA based on Atpα (Dme)
- atp1a1a.2 (ATPase Na+/K+ transporting subunit alpha 1a, tandem duplicate 2): implicated via orthology, IEA based on Atpα (Dme)
- atp1a1a.3 (ATPase Na+/K+ transporting subunit alpha 1a, tandem duplicate 3): implicated via orthology, IEA based on Atpα (Dme)
- atp1a1a.4 (ATPase Na+/K+ transporting subunit alpha 1a, tandem duplicate 4): implicated via orthology, IEA based on Atpα (Dme)
- atp1a1a.5 (ATPase Na+/K+ transporting subunit alpha 1a, tandem duplicate 5): implicated via orthology, IEA based on Atpα (Dme)
- atp1a1b (ATPase Na+/K+ transporting subunit alpha 1b): implicated via orthology, IEA based on Atpα (Dme)
- atp1a2a (ATPase Na+/K+ transporting subunit alpha 2a): implicated via orthology, IEA based on Atpα (Dme)
- atp1a3a (ATPase Na+/K+ transporting subunit alpha 3a): implicated via orthology, IEA based on Atpα (Dme)
- atp1a3b (ATPase Na+/K+ transporting subunit alpha 3b): implicated via orthology, IEA based on Atpα (Dme)
- cacna1aa (calcium voltage-gated channel subunit alpha1 Aa): implicated via orthology, IEA based on Cacna1a (Mmu)
- cacna1ab (calcium voltage-gated channel subunit alpha1 Ab): implicated via orthology, IEA based on Cacna1a (Mmu)

Further genes annotated to more specific terms (5):
cacna1ba cacna1bb cacna1eb scn1laa scn1lab

Disease: familial hemiplegic migraine
A migraine with aura that is characterized by temporary numbness or weakness, often affecting one side of the body (hemiparesis). Additional features of an aura can include difficulty with speech, confusion, and drowsiness.
Identifier: DOID:0060178
Synonyms: familial hemiplegic migraines
Parent terms: is a migraine with aura
Child terms with annotated genes: familial hemiplegic migraine 1 (5); familial hemiplegic migraine 2 (1); familial hemiplegic migraine 3 (2)
